glutamate decarboxylase activity
Arabidopsis thaliana, Gene Ontology annotations

Catalysis of the reaction: L-glutamate = 4-aminobutanoate + CO2.

Identifier: GO:0004351
Parent terms: is a carboxy-lyase activity
Aspect: molecular function
Evidence codes: IBA biological aspect of ancestor; IDA direct assay; IEA electronic annotation

Genes annotated directly (6):
- AT3G17720 (Pyridoxal phosphate (PLP)-dependent transferases superfamily protein): enables, IEA
- GAD3 (glutamate decarboxylase 3): enables, IEA; IBA
- GAD2 (glutamate decarboxylase 2): enables, IDA PMID:9700069; IDA PMID:9701597; IEA; IBA
- GAD (glutamate decarboxylase): enables, IDA PMID:9700069; IEA; IBA
- GAD4 (glutamate decarboxylase 4): enables, IEA; IBA
- GAD5 (glutamate decarboxylase 5): enables, IEA; IBA
